Organism: Mus musculus
Source: Mouse Genome Informatics, Mammalian Phenotype annotations of single-gene genotypes

Genes whose perturbation gives this phenotype (1):
- Gas2l2 (growth arrest-specific 2 like 2): Gas2l2<tm1a(KOMP)Wtsi>/Gas2l2<tm1a(KOMP)Wtsi>

Phenotype: absent optic cup
absence of the double walled structure formed by expansion and invagination of the distal end of the optic vesicle that develops into the pigmented and neuronal layers of the retina, with the mouth of the optic cup developing into the pupil of the eye
Identifier: MP:0013820
Synonyms: absent eye cup; absent eyecup; absent ocular cup; absent ophtalmic cup
Parent terms: is a abnormal optic cup morphology
